# muscle of the reproductive system(WBbt:0005786)

Organism: Caenorhabditis elegans
Source: WormEnrichr library Anatomic Associations WormBase 2018
Set type: genes associated with an anatomical structure

Genes (141):
aak-2, aakg-5, ace-1, alg-1, alg-2, amph-1, ant-1.1, arf-1, ari-1.1, bar-1, bcat-1, bcl-7, cacn-1, casy-1, catp-6, cdc-25.2, ceh-13, ceh-18, ceh-32, cex-1, cki-1, cle-1, cln-3.1, cpl-1, cwn-1,
daf-16, dao-5, ddo-3, dgn-1, dhhc-4, dhs-21, dnj-27, dyn-1, egl-5, egl-8, egrh-1, ehbp-1, etr-1, evl-20, fli-1, fln-1, glb-12, goa-1, gop-1, gsa-1, gsr-1, hmgr-1, hpk-1, iglr-2, ins-23,
inx-10, inx-14, inx-22, inx-5, inx-8, inx-9, itr-1, K12H6.12, kin-10, ldb-1, lev-11, lim-8, lim-9, lin-12, lin-39, lsm-6, lst-4, M60.6, mab-10, mett-10, mig-38, mtm-1, ncr-1, ncr-2, ncs-4,
nmr-1, nssp-84, oig-3, orai-1, pad-2, paqr-1, paqr-2, paqr-3, par-3, pas-5, pat-10, pitr-1, plc-3, plx-1, ppk-1, rab-14, rcan-1, rin-1, rnf-121, sca-1, scav-3, ser-2, shl-1, slc-5A12, smf-2,
smo-1, smp-1, snap-29, snx-1, somi-1, stim-1, T10B11.6, tbc-2, tbh-1, tdc-1, ten-1, tni-1, tni-3, tomm-40, tsp-17, twk-1, ubq-2, ufm-1, unc-108, unc-27, unc-38, unc-43, unc-44, unc-45, unc-53,
unc-60, unc-62, unc-63, unc-68, unc-73, unc-87, utx-1, vab-1, vpr-1, vps-18, W09C5.1, wdr-5.1, wrt-5, xnp-1, yap-1, zfp-2
